FOS (Fos proto-oncogene, AP-1 transcription factor subunit)
Homo sapiens, ChEA3 tissue library, cervix

Content: genes co-expressed with the factor in samples of this tissue

Co-expressed genes (300):
DUSP1, FOSB, DPPA5P4, EIF1, EGR3, RP11-342F17.1, ZC3H12A, PRSS12, EGR2, ATF3, MCL1, EGR1, PPP1R10, WDR82P2, SNX32, SPRYD4, VMP1, BEST1, FAM86B3P, MYT1L, DUSP2, ORM2, SPATA31H1, NUP210L, KCNJ12,
IRF1, TRA2B, HYPK, ZNF79, KRT17P2, P2RX5-TAX1BP3, ZNF7, PTCD1, RP3-405J10.2, MORN1, KRT17P1, RGS16, AP4S1, IER2, TSPAN31, DPPA5P2, ACAP1, F2RL3, NFKBIZ, C20orf144, GGCX, STKLD1, RP11-288K12.1, H4C15, GSTZ1,
TGIF1, GARIN5B, PARP8, RILPL2, ST7L, GABPB1, CYCSP2, ZSCAN25, CCN1, MTO1, DNAJB12, ALG1L13P, AEN, RPL27P12, FEM1A, ERVFRD-1, CCN2, NRDE2, BTBD18, SLC4A5, SLC10A1, AC012314.19, KCNK6, RP11-109P14.8, TRNT1,
RP11-63K6.1, KCNJ14, C12orf76, WDR38, NSUN4, LTO1, IFRD1, RP11-224O19.4, SRSF6, TRNAU1AP, PDE12, CHP2, CFAP221, TMEM145, PCF11, SLC27A1, RP11-295B17.6, CTD-2320J21.1, ING1, SLC35E3, SLC25A45, TPH2, ZFAND5, KCNJ18, CSRNP1,
TMEM212, H1-8, ABHD14A-ACY1, PSMD9, CLDN19, MYRF, SP7, ACTL7A, DUSP5, RP11-646I6.3, ARIH2OS, TMEM192, TTC16, GADD45B, ZNF814, RP11-468E2.2, BORCS8, HSPA8P3, A1BG, WDR55, MIDEAS, MED9, SCAND2P, UBE2V2P3, ACP4,
UBE2V2P4, MOAP1, PTGDR2, LRRC75A, CHRNG, SLA2, SFXN2, NCOA7, CAPS, KLB, NR4A1, TOGARAM2, PINLYP, RP11-109N23.1, RMND5B, LINC03040, KRT87P, MED17, PHYKPL, RP11-564A8.8, CASP8, CDKN2AIP, RP11-278C7.2, ATP4A, BCL2L11,
AMT, TRMT10B, PAAF1, LEKR1, CLBA1, B3GNT4, RPL7L1P3, ZNF774, METTL23, TRIM11, MRNIP, SEBOX, LONRF3, RXFP4, PRDM5, EPB42, LOXL3, SRSF7, RRP8, SLC22A4, ZNF394, TM2D3, RP11-203M5.6, KANSL2, CLN5,
RP11-744K17.8, MUS81, ZCCHC8, POTEH, INO80C, HCRTR1, TMEM138, OPRD1, ZNF426, BTBD19, PLEKHG2, HAUS8, TRIM73, AC002543.2, ADAT1, AFG2A, AC012362.3, MARCHF10, HINFP, RP3-522J7.5, NR4A2, METTL22, RBPMSLP, SMIM7, ATG7,
GGNBP1, TTC7B, PIPOX, CIMAP1A, CATSPERH, OR55B1P, FAM53C, PCDHGA1, VPS53, HEMK1, POLR2J3, RP5-1065J22.4, TMEM134, SLC1A6, NFE2L3, BCAN, RP11-408I18.9, MPLKIP, TMPRSS9, STOML1, G6PC1, ITK, LAT2, PRR3, SRSF3,
ADGRD2, GALR1, FNTAP1, ZNF549, WTIP, ALG11, SYS1, ERN2, PLEKHG6, ACOT11, NIFKP9, EGFLAM, ERVW-1, RP13-122B23.9, NABP1, ITM2BP1, MCTS2, C9orf50, SH2D2A, COG8, WEE1, AACS, AC004980.7, AL365181.1, ARL16,
KCNB1, RPP14, GPR179, RSRC2, TUBB8P1, ZNF620, ARC, H2BC15, ZKSCAN5, COX19, ATP5MFP1, DDIT3, RP11-392O18.2, SH2D6, MAP3K12, RPS16P5, GLB1L3, PPP1R1B, KHDC1, RP11-638I2.10, RP11-5P18.1, RP5-1041C10.3, H2BC21, INPP5D, RP11-10O17.1,
KIF6, RPS15AP11, CYB5R4, ZNF557, VEGFA, ST13P21, ARSG, DYNAP, RPL7AP6, SLC35G6, DDX11L1, ZNF544, ATP6V0A4, DPY19L2P2, PHKG1, ZNF431, RP11-644F5.10, CFAP276, TCF7, TEX22, SLC6A20, RP13-488H8.1, FAM86C2P, H4C16, POU5F2
